# glycogen storage disease XIII

Organism: Homo sapiens
Source: Alliance of Genome Resources disease annotations
Evidence codes: IAGP association of genotype and phenotype

A glycogen storage disease that has material basis in homozygous or compound heterozygous mutation in the ENO3 gene, which encodes beta-enolase, on chromosome 17p13.

Associated genes (1):
- ENO3 (enolase 3): implicated, IAGP

Identifier: DOID:0061288
Synonyms: ENO3-RELATED CONDITION; Enolase 3 Deficiency; Enolase-Beta Deficiency; GLYCOGEN STORAGE DISEASE DUE TO MUSCLE BETA-ENOLASE DEFICIENCY; GSD13; GSD XIII
Parent terms: is a autosomal recessive disease; is a glycogen storage disease
